Organism: Homo sapiens
Source: Harmonizome dataset GAD Gene-Disease Associations
Set type: disease
Association: gene-disease associations curated from genetic association studies
Measurement: genetic association by data aggregation from genome-wide association and other genetic association studies

Genes (11):
MT-ATP6, MT-CYB, MT-ND1, MT-ND4, MT-ND5, MT-ND6, MT-TK, MT-TL1, MT-TL2, MT-TV, NR4A2

Set: genetic diseases, inborn; hearing impairment; hearing loss
disease cluster belonging to disease group developmental (Genetic Association Database)
